Set: 5-HETE
Species: Homo sapiens
Database: Harmonizome dataset HMDB Metabolites of Enzymes
Description: A HETE having a 5-hydroxy group and (6E)-, (8Z)-, (11Z)- and (14Z)-double bonds. (Chemical Entities of Biological Interest Ontology, CHEBI_60943)
Link: http://www.hmdb.ca/metabolites/HMDB11134
Set type: metabolite
Association: protein-metabolite associations by manual literature curation
Measurement: association by literature curation

Genes (7):
- GPX1 (glutathione peroxidase 1)
- GPX2 (glutathione peroxidase 2)
- GPX3 (glutathione peroxidase 3)
- GPX4 (glutathione peroxidase 4)
- GPX5 (glutathione peroxidase 5)
- GPX6 (glutathione peroxidase 6)
- GPX7 (glutathione peroxidase 7)
